GO term: annuli extracellular matrix
Species: Caenorhabditis elegans
Database: Gene Ontology annotations
Description: The extracellular matrix that is a regularly spaced circumferential ridge present in the cortical region of the cuticle. Annuli are delineated by annular furrows and are present throughout the cuticle with the exception of lateral regions where longitudinal alae are present.
Identifier: GO:0060107
Parent terms: is a cellular anatomical structure; part of cortical layer of collagen and cuticulin-based cuticle extracellular matrix
Aspect: cellular component
Evidence codes: IDA direct assay

Genes annotated directly (2):
- col-19 (Cuticle collagen 19): located in, IDA (existence overlaps WBls:0000057; existence overlaps WBls:0000056) PMID:12619137; IDA PMID:16254074
- lon-3 (Cuticle collagen lon-3): located in, IDA PMID:21199936
